GO term: (S)-3-amino-2-methylpropionate:2-oxoglutarate transaminase activity
Species: Sus scrofa
Database: Gene Ontology annotations
Description: Catalysis of the reaction: (S)-3-amino-2-methylpropanoate + 2-oxoglutarate = 2-methyl-3-oxopropanoate + L-glutamate.
Identifier: GO:0047298
Synonyms: (S)-3-amino-2-methylpropionate aminotransferase activity; (S)-3-amino-2-methylpropionate transaminase activity
Parent terms: is a transaminase activity
Aspect: molecular function
Evidence codes: IEA electronic annotation; ISS sequence or structural similarity

Genes annotated directly (1):
- ABAT (4-aminobutyrate aminotransferase): enables, IEA; ISS
